Transcription factor: PHF21A (PHD finger protein 21A)
Species: Homo sapiens
Database: ChEA3 tissue library, fibroblast
Content: genes co-expressed with the factor in samples of this tissue

Co-expressed genes (300):
RPL23P4, PSMD7P1, AP000797.2, RPL5P20, AC006509.4, IGBP1P1, CTA-246H3.11, RP4-613B23.5, RPL5P7, RPS20P22, RP11-368M16.6, STAG3L3, MTCO1P15, TPGS1, OR13I1P, LRRC37A9P, VPS37B, VNN2, RP11-113C12.2, ZNF37A, LRRC74B, DNAJC14, LMBR1L, DDX42, BPHL,
BAZ2A, KLHL6, SLC22A20P, ETFBKMT, POLN, H3P16, DLEU1, SIGLEC11, CYP2U1, MTFMT, CFAP74, RND3, UBXN1, CARHSP1, SNRPGP2, RASGEF1A, FAM86C2P, RPL24P4, TYW1B, M1AP, RPSAP36, ACER3, NPY6RP, CGA, SPAG4,
DCAF11, ACP7, REX1BD, RP11-392P7.1, CTC-398G3.2, ATG10, ARG2, DPY19L1P1, MCF2L2, TULP3, TTC16, CIB2, MATK, CEACAM1, HSPA8P7, RP11-124D2.7, SAXO4, KLHL36, RPL5P23, HSPA2, NAPB, DUSP19, SIGLEC14, SLC35E4, TCEA3,
ZNF626, ITGA10, SRP19, MACROD2, CBR4, CTD-3105H18.18, BEAN1, ZNF233, LACTB, TAF1L, ZNF829, PMFBP1, BMS1P11, DZIP1, CREB3L1, SFXN2, MSANTD1, HTATIP2, PLA2G4C, PPP5D1P, RBM28, ATP5F1AP2, NEK9, PDE6B, TMEM213,
GRAMD1A, BAX, TNFRSF1B, SPRED3, ZNF551, NDE1, ZIM3, HTR1D, TDRD12, NSMCE2, UBE2R2, SLC35D4, PMCHL1, FHIP2B, NIM1K, ZC3H12D, CSTL1, CYP27C1, LIX1, CRYZL1, KCNE3, SERPINB10, PTPN14, SYTL2, FBXW8,
GFI1B, KLF9, SLX1B, MPPE1, ZNF620, SAT2, FFAR4, OSBPL1A, SGSM1, VAPB, TRIM58, PDP2, SPOP, NFS1, DFFB, RMP64, POMZP3, RPS21, CCNL2, ATG9B, RP11-44F14.1, EGFL8, SCN11A, ZNF286B, P2RX7,
PATJ, PARP6, RPL7P23, RHOXF2, C1orf54, SCN2B, ST18, POTEI, PM20D2, MTBP, IPO5P1, SFXN4, CCPG1, SLC34A2, ZKSCAN1, KLHL34, SV2A, GSTM5, RGS11, SLC2A14, TLR3, CXCL16, ARHGAP1, VGLL4, RP11-401L13.4,
SLC9B1, PCDHA9, RP11-266L9.1, MRPL30, CDH17, PCBP3, HERC2P5, LY6G5B, ST8SIA5, GPN2, PTCHD1, CHID1, HERC2P8, MPIG6B, ADIPOQ, SPATC1L, COL9A1, RP11-111H13.1, GLE1, KIF3A, RP11-548H18.2, MTCO1P2, METTL8, FAXDC2, ZNF587,
CBLL1, MTCO3P22, PALM2AKAP2, NPAP1, RP9, SAG, HCN1, CYP2B7P, NICOL1, CA5B, SLC15A1, MFSD2B, BASP1, TRIM73, DFFA, SLC16A7, TRIM69, PLEKHA1, RXRA, EMSY, FAM219A, CAPN7, TSHZ1, CARM1LP, SULT1C2,
INO80C, DHRS4L2, SLX1A, CYP4B1, KLHL35, TSR3, CEP19, RP11-461G12.2, SCIMP, COX7C, MIF4GD, PDS5A, AGFG1, APBB2, COLEC10, TRPV3, NIBAN3, GREB1, KCNG4, ZNF843, DRC3, CROCCP3, SMYD4, MSL1, LATS2,
C12orf76, BPTF, C1orf50, OTUD4, CAMK2D, WDR55, KCNQ3, SNRPA1, SLC2A5, GFOD2, PLXDC1, NECAB1, LMTK2, NOL3, EEF1B2, FCAR, USP42, DNAAF1, MAPKAP1, IER3, OPA3, TTYH1, RIMS2, ADSS2, CEBPD,
CRTC3, FBXL20, CSNK1G1, RP11-252A24.2, HLA-DQB1, NAA16, TMEM145, NDC80, PGAM1, STK33, C1orf167, POLM, RASGRP4, MNT, MYLK3, ABHD1, PLEKHG2, PLEKHO1, TSPAN18, DHX36, GLB1L2, SARNP, UNC80, CACNG8, GAB1
